Organism: Homo sapiens
Source: Harmonizome dataset PFOCR Pathway Figure Associations 2024
Set type: pathway
Association: protein-pathway associations extracted from figures in published literature
Measurement: association by literature curation

Genes (16):
- HRAS (HRas proto-oncogene, GTPase)
- PORCN (porcupine O-acyltransferase)
- INVS (inversin)
- NOTUM (notum, palmitoleoyl-protein carboxylesterase)
- GNAQ (G protein subunit alpha q)
- IVL (involucrin)
- CRK (CRK proto-oncogene, adaptor protein)
- PPARD (peroxisome proliferator activated receptor delta)
- GNAS (GNAS complex locus)
- AFDN (afadin, adherens junction formation factor)
- RHOA (ras homolog family member A)
- LAT (linker for activation of T cells)
- ACTB (actin beta)
- SRC (SRC proto-oncogene, non-receptor tyrosine kinase)
- CAT (catalase)
- MRAS (muscle RAS oncogene homolog)

Set: PMC10447124__F8
Mapping of Rap1 signaling pathway in NI vs (Pathway Figure Optical Character Recognition, )
Study: PMC10447124
Link: https://pfocr.wikipathways.org/figures/PMC10447124__F8.html
